Disease: cystic renal dysplasia
Species: Rattus norvegicus
Database: Rat Genome Database disease ontology annotations
Description: A cystic kidney disease characterized by nonsyndromic diffuse cystic dysplasia of the kidneys that has material basis in heterozygous mutation in the BICC1 gene on chromosome 10q21.1. The same mutation maybe found in unaffected parents suggesting incomplete penetrance of the disorder or that additional environmental factors are required for development of the disorder.
Identifier: DOID:0111682
Synonyms: BICC1-RELATED CONDITION; CYSRD; diffuse cystic renal dysplasia; susceptibility to cystic renal dysplasia
Parent terms: is a autosomal dominant disease; is a cystic kidney disease
Evidence codes: ISO sequence orthology

Genes annotated directly (13):
- Bicc1 (BicC family RNA binding protein 1): ISO from ClinVar PMID:21922595 | susceptibility, ISO from OMIM
- Cc2d2a (coiled-coil and C2 domain containing 2A): ISO from ClinVar PMID:16199547
- Cdon (cell adhesion associated, oncogene regulated): ISO from ClinVar
- Cep290 (centrosomal protein 290): ISO from ClinVar PMID:25741868
- Dhcr7 (7-dehydrocholesterol reductase): ISO from ClinVar PMID:11241839
- Dstyk (dual serine/threonine and tyrosine protein kinase): ISO from ClinVar PMID:27657687
- Nf1 (neurofibromin 1): ISO from ClinVar PMID:10712197
- Pkd1 (polycystin 1, transient receptor potential channel interacting): ISO from ClinVar PMID:25741868
- Sox5 (SRY-box transcription factor 5): ISO from ClinVar
- Tbck (TBC1 domain containing kinase): ISO from ClinVar PMID:16199547
- Tsc2 (TSC complex subunit 2): ISO from ClinVar PMID:25741868
- Wnt4 (Wnt family member 4): ISO from ClinVar
- Wt1 (WT1 transcription factor): ISO from ClinVar PMID:28492532
